IgM B cell receptor complex
Macaca mulatta, Gene Ontology annotations

An IgM immunoglobulin complex that is present in the plasma membrane of B cells and is composed of two identical immunoglobulin heavy chains of the IgM isotype and two identical immunoglobulin light chains and a signaling subunit, a heterodimer of the Ig-alpha and Ig-beta proteins.

Identifier: GO:0071755
Parent terms: is a B cell receptor complex; is a IgM immunoglobulin complex
Aspect: cellular component
Evidence codes: IEA electronic annotation

Genes annotated directly (2):
- CD79A (CD79a molecule): part of, IEA
- CD79B (CD79b molecule): part of, IEA
